Organism: Homo sapiens
Source: miEAA, miRTarBase mature

microRNAs (84):
- hsa-let-7a-2-3p
- hsa-let-7c-3p
- hsa-let-7g-3p
- hsa-miR-134-3p
- hsa-miR-1343-5p
- hsa-miR-142-3p
- hsa-miR-18a-5p
- hsa-miR-193a-5p
- hsa-miR-196a-5p
- hsa-miR-196b-5p
- hsa-miR-223-5p
- hsa-miR-2278
- hsa-miR-26b-5p
- hsa-miR-3150a-3p
- hsa-miR-3171
- hsa-miR-3175
- hsa-miR-3191-5p
- hsa-miR-3202
- hsa-miR-320a-3p
- hsa-miR-326
- hsa-miR-330-5p
- hsa-miR-34a-5p
- hsa-miR-34c-5p
- hsa-miR-3652
- hsa-miR-4259
- hsa-miR-4265
- hsa-miR-4280
- hsa-miR-4296
- hsa-miR-4322
- hsa-miR-4430
- hsa-miR-4438
- hsa-miR-4450
- hsa-miR-449a
- hsa-miR-449b-5p
- hsa-miR-4505
- hsa-miR-4506
- hsa-miR-4667-5p
- hsa-miR-4700-5p
- hsa-miR-4703-3p
- hsa-miR-4715-5p
- hsa-miR-4747-5p
- hsa-miR-493-3p
- hsa-miR-493-5p
- hsa-miR-496
- hsa-miR-5093
- hsa-miR-516b-5p
- hsa-miR-518c-5p
- hsa-miR-5196-5p
- hsa-miR-542-3p
- hsa-miR-548au-3p
- hsa-miR-552-3p
- hsa-miR-5787
- hsa-miR-593-3p
- hsa-miR-6081
- hsa-miR-6132
- hsa-miR-615-3p
- hsa-miR-622
- hsa-miR-637
- hsa-miR-647
- hsa-miR-6510-5p
- hsa-miR-6721-5p
- hsa-miR-6753-3p
- hsa-miR-6763-5p
- hsa-miR-6764-3p
- hsa-miR-6824-3p
- hsa-miR-6825-3p
- hsa-miR-6825-5p
- hsa-miR-6836-5p
- hsa-miR-6842-3p
- hsa-miR-6857-5p
- hsa-miR-6868-5p
- hsa-miR-6894-5p
- hsa-miR-7106-5p
- hsa-miR-7107-3p
- hsa-miR-7114-5p
- hsa-miR-7154-3p
- hsa-miR-7155-5p
- hsa-miR-7515
- hsa-miR-765
- hsa-miR-766-5p
- hsa-miR-7852-3p
- hsa-miR-8089
- hsa-miR-939-5p
- hsa-miR-9500

microRNA set: RTL8A
